Set: 4-methylumbelliferone CTD 00006134
Species: Homo sapiens
Database: Enrichr library DSigDB
Set type: genes related to a drug: targets, kinase assay hits, perturbation signatures and literature links
Resource: http://tanlab.ucdenver.edu/DSigDB/DSigDBv1.0/

Genes (23):
- AR (androgen receptor)
- CASP3 (caspase 3)
- CYP1A2 (cytochrome P450 family 1 subfamily A member 2)
- HSD17B10 (hydroxysteroid 17-beta dehydrogenase 10)
- HSPB1 (heat shock protein family B (small) member 1)
- HTT (huntingtin)
- KLK7 (kallikrein related peptidase 7)
- NR1H4 (nuclear receptor subfamily 1 group H member 4)
- NR3C1 (nuclear receptor subfamily 3 group C member 1)
- PPARD (peroxisome proliferator activated receptor delta)
- SULT1A1 (sulfotransferase family 1A member 1)
- UGT1A1 (UDP glucuronosyltransferase family 1 member A1)
- UGT1A10 (UDP glucuronosyltransferase family 1 member A10)
- UGT1A3 (UDP glucuronosyltransferase family 1 member A3)
- UGT1A6 (UDP glucuronosyltransferase family 1 member A6)
- UGT1A7 (UDP glucuronosyltransferase family 1 member A7)
- UGT1A8 (UDP glucuronosyltransferase family 1 member A8)
- UGT1A9 (UDP glucuronosyltransferase family 1 member A9)
- UGT2A1 (UDP glucuronosyltransferase family 2 member A1 complex locus)
- UGT2B11 (UDP glucuronosyltransferase family 2 member B11)
- UGT2B15 (UDP glucuronosyltransferase family 2 member B15)
- UGT2B17 (UDP glucuronosyltransferase family 2 member B17)
- VDR (vitamin D receptor)
